# dentate gyrus (part 1 of 2)

Organism: Mus musculus
Source: Alliance of Genome Resources curated wild-type expression
Aspect: anatomical structure
Further genes annotated only to more specific terms: 438

Genes expressed here (554):
- 2510002D24Rik: (TS28, knock-in reporter) PMID:29571919
- Aass: (TS28, RNA in situ) PMID:11163791
- Abi1: (TS28, RNA in situ) PMID:10995551
- Abi2: (TS28, RNA in situ) PMID:10995551
- Adam10: (TS28, RNA in situ) PMID:11032903
- Adam11: (TS28, RNA in situ) PMID:12088751
- Adcy1 (adenylate cyclase 1): (TS28, RNA in situ) PMID:15844169; (TS28, RNA in situ) PMID:16615126
- Adcy2: (TS28, RNA in situ) PMID:16615126
- Adcy3: (TS28, RNA in situ) PMID:16615126
- Adcy5: (TS28, RNA in situ) PMID:16615126
- Adcy6: (TS28, RNA in situ) PMID:16615126
- Adcy9: (TS28, RNA in situ) PMID:16615126
- Adgrl1: (TS27, RNA in situ) PMID:38713721; (TS24, RNA in situ) PMID:38713721
- Adgrl2: (TS24, RNA in situ) PMID:38713721; (TS27, RNA in situ) PMID:38713721
- Adgrl3: (TS27, RNA in situ) PMID:38713721; (TS24, RNA in situ) PMID:38713721
- Adk: (TS28, immunohistochemistry) PMID:33863781
- Aff3: (TS28, RNA in situ) PMID:12079280
- Agap1: (TS28, immunohistochemistry) PMID:27713690
- Ahi1: (TS28, immunohistochemistry) PMID:18785627; (TS27, immunohistochemistry) PMID:18785627
- Amhr2: (TS28, immunohistochemistry) PMID:26753790
- Amigo1: (TS28, RNA in situ) PMID:12629050
- Anxa7: (TS28, immunohistochemistry) PMID:15819996
- Ap1m1: (TS28, RNA in situ) PMID:11591131
- Apc2: (TS28, RNA in situ) PMID:15018807
- Aplp1: (TS28, RNA in situ) PMID:10460257
- App: (TS28, RNA in situ) PMID:11032903
- Arf1: (TS28, immunohistochemistry) PMID:38227057
- Arf2: (TS28, immunohistochemistry) PMID:38227057
- Arf3: (TS28, immunohistochemistry) PMID:38227057
- Arfgef2: (TS28, RNA in situ) PMID:16320251
- Arhgap15: (TS28, RNA in situ) PMID:27713499
- Arhgap8: (TS28, immunohistochemistry) PMID:41862576
- Arhgdia: (TS27, RNA in situ) PMID:16054116; (TS28, RNA in situ) PMID:16054116
- Arhgdig: (TS28, RNA in situ) PMID:16054116; (TS27, RNA in situ) PMID:16054116
- Arhgef9: (TS28, RNA in situ) PMID:11168555
- Arx: (TS28, immunohistochemistry) PMID:14992814
- Ascl1: (TS26, RNA in situ) PMID:15084498
- Asic1: (TS28, RNA in situ) PMID:9037075
- Asic2: (TS28, RNA in situ) PMID:9037075
- Aspm: (TS28, RNA in situ) PMID:12355089
- Astn2: (TS28, RNA in situ) PMID:20573900
- Atf7ip: (TS28, RNA in situ) PMID:10777215
- Atp2b1: (TS26, RNA in situ) PMID:10434059
- Atp6v1g1: (TS28, RNA in situ) PMID:12133826
- Atp6v1g2: (TS28, RNA in situ) PMID:12133826
- Atp8a1: (TS28, RNA in situ) PMID:11015572
- Atrx: (TS28, immunohistochemistry) PMID:15668733; (TS27, immunohistochemistry) PMID:15668733
- Atxn1: (TS28, RNA in situ) PMID:8789437
- Atxn2: (TS28, immunohistochemistry) PMID:9668173
- Atxn7: (TS28, immunohistochemistry) PMID:12039035
- Auts2: (TS27, RNA in situ) PMID:19948250; (TS26, RNA in situ) PMID:19948250
- Axin2: (TS28, knock-in reporter) PMID:18957545
- B3galt1: (TS28, RNA in situ) PMID:12633872
- B3galt2 (UDP-Gal:betaGlcNAc beta 1,3-galactosyltransferase, polypeptide 2): (TS28, knock-in reporter)
- Bace1: (TS28, RNA in situ) PMID:11032903
- Bcat1: (TS27, RNA in situ) PMID:17150414; (TS28, RNA in situ) PMID:17150414
- Bcl11a: (TS28, RNA in situ) PMID:15465497
- Bcl11b: (TS28, RNA in situ) PMID:15465497; (TS26, RNA in situ) PMID:15465497; 1 more
- Bcl6: (TS28, RNA in situ) PMID:9642131
- Bdnf: (TS28, RNA in situ) PMID:18760367
- Bhlhe22: (TS27, RNA in situ) PMID:12175497; (TS28, RNA in situ) PMID:12175497
- Bmi1: (TS26, RNA in situ) PMID:16786585; (TS28, RNA in situ) PMID:16786585
- Bsg: (TS28, RNA in situ) PMID:9572580
- Btg2: (TS28, RNA in situ) PMID:18195048
- C1ql2: (TS28, RNA in situ) PMID:20525073
- C1ql3: (TS28, RNA in situ) PMID:20525073
- Cables1: (TS28, immunohistochemistry) PMID:10896159
- Cacna2d3: (TS28, knock-in reporter)
- Cadm1: (TS27, RNA in situ) PMID:11711859
- Cadm3: (TS28, immunohistochemistry) PMID:15893517
- Cadps: (TS28, RNA in situ) PMID:16506193; (TS28, immunohistochemistry) PMID:16506193
- Cadps2 (Ca2+-dependent activator protein for secretion 2): (TS28, RNA in situ) PMID:16506193; (TS28, immunohistochemistry) PMID:16506193
- Calb1: (TS28, immunohistochemistry) PMID:28346043; (TS28, immunohistochemistry) PMID:15797708
- Calb2: (TS27, immunohistochemistry) PMID:15939089; (TS24, immunohistochemistry) PMID:17159139; 6 more
- Camk1d: (TS28, RNA in situ) PMID:17056143
- Camk1g: (TS28, RNA in situ) PMID:12637513
- Camk2n1 (calcium/calmodulin-dependent protein kinase II inhibitor 1): (TS28, RNA in situ) PMID:20693275
- Capn5: (TS28, knock-in reporter)
- Cbs: (TS28, RNA in situ) PMID:12588964; (TS28, immunohistochemistry) PMID:12588964
- Cbx2: (TS26, RNA in situ) PMID:16786585
- Cbx4: (TS26, RNA in situ) PMID:16786585
- Cbx7: (TS26, RNA in situ) PMID:16786585; (TS28, RNA in situ) PMID:16786585
- Cbx8: (TS26, RNA in situ) PMID:16786585
- Ccnd1: (TS28, immunohistochemistry) PMID:16627858; (TS26, immunohistochemistry) PMID:16627858
- Ccnd2: (TS25, immunohistochemistry) PMID:16627858; (TS26, immunohistochemistry) PMID:16627858; 1 more
- Ccne1: (TS28, immunohistochemistry) PMID:20863901
- Cd24a: (TS28, RNA in situ) PMID:24154525; (TS26, RNA in situ) PMID:24154525
- Cd99l2: (TS28, RNA in situ) PMID:12706889
- Cdc45: (TS28, immunohistochemistry) PMID:14614146
- Cdh10: (TS24, RNA in situ) PMID:22102170
- Cdh12: (TS28, RNA in situ) PMID:20723620
- Cdh18: (TS24, RNA in situ) PMID:22102170
- Cdh19: (TS24, RNA in situ) PMID:22102170
- Cdh20: (TS24, RNA in situ) PMID:22102170
- Cdh24: (TS24, RNA in situ) PMID:22102170
- Cdh7: (TS24, RNA in situ) PMID:22102170
- Cdh9: (TS24, RNA in situ) PMID:22102170
- Cdk14: (TS28, RNA in situ) PMID:9547506
- Cdkl5: (TS28, RNA in situ) PMID:15917271
- Cds2: (TS28, RNA in situ) PMID:16023307
- Celf2: (TS28, immunohistochemistry) PMID:42275152
- Celsr2: (TS27, RNA in situ) PMID:11850187
- Celsr3: (TS28, RNA in situ) PMID:16487141; (TS28, RNA in situ) PMID:11850187; 1 more
- Cep295nl: (TS28, RNA in situ) PMID:16985004
- Cfl1: (TS26, RNA in situ) PMID:16919471
- Chd2: (TS28, RNA in situ) PMID:30277262
- Chd7: (TS28, RNA in situ) PMID:30277262
- Chd8: (TS28, RNA in situ) PMID:30277262
- Chrd: (TS28, RNA in situ) PMID:10767089
- Chst3: (TS28, knock-in reporter)
- Cilk1: (TS28, immunohistochemistry) PMID:29539279
- Cip2a: (TS28, immunohistochemistry) PMID:20447748
- Ckap2l: (TS28, immunohistochemistry) PMID:24260314
- Clic4: (TS28, RNA in situ) PMID:24886590
- Clmp: (TS28, RNA in situ) PMID:33408624
- Cln8 (CLN8 transmembrane ER and ERGIC protein): (TS28, RNA in situ) PMID:15826318
- Cntnap5a: (TS28, RNA in situ) PMID:18949514
- Comt: (TS28, immunohistochemistry) PMID:14614146
- Cops5: (TS28, RNA in situ) PMID:15183309
- Coro1c: (TS28, immunohistochemistry) PMID:15813925
- Cpeb4: (TS28, knock-in reporter) PMID:27381259
- Cplx2 (complexin 2): (TS28, immunohistochemistry) PMID:7635198
- Crb1: (TS28, RNA in situ) PMID:11744384
- Ctnnd2: (TS27, RNA in situ) PMID:9342840
- Cul5: (TS26, knock-in reporter) PMID:30269386
- Cxcr4: (TS27, RNA in situ) PMID:11983855; (TS25, RNA in situ) PMID:11983855
- Cyfip1: (TS28, immunohistochemistry) PMID:31853374
- Cyfip2: (TS28, immunohistochemistry) PMID:31853374
- D130043K22Rik: (TS28, RNA in situ) PMID:16600991
- Dab1: (TS28, RNA in situ) PMID:10460257
- Dag1: (TS28, immunohistochemistry) PMID:15351499
- Dcc: (TS26, RNA in situ) PMID:11044395
- Dclk1: (TS28, RNA in situ) PMID:33485913; (TS25, immunohistochemistry) PMID:16766710
- Dclk2 (doublecortin-like kinase 2): (TS27, RNA in situ) PMID:18075264
- Dcx: (TS28, immunohistochemistry) PMID:19948250; (TS28, immunohistochemistry) PMID:25556659; 8 more
- Dennd2b: (TS28, RNA in situ) PMID:19843505
- Dip2b: (TS28, knock-in reporter) PMID:32153366
- Disc1: (TS26, RNA in situ) PMID:14960334; (TS27, RNA in situ) PMID:14960334; 4 more
- Dkk3: (TS27, RNA in situ) PMID:15527894; (TS25, RNA in situ) PMID:15527894
- Dll1: (TS26, RNA in situ) PMID:15084498
- Dmd: (TS28, knock-in reporter) PMID:9626497
- Dmrt2: (TS26, RNA in situ) PMID:41630050; (TS28, RNA in situ) PMID:41630050
- Dmrt3 (doublesex and mab-3 related transcription factor 3): (TS26, immunohistochemistry) PMID:41630050; (TS28, RNA in situ) PMID:41630050
- Dmrta2: (TS26, immunohistochemistry) PMID:41630050
- Draxin: (TS27, knock-in reporter) PMID:19808066; (TS25, knock-in reporter) PMID:19808066; 1 more
- Drg1: (TS28, RNA in situ) PMID:1280421
- Dtx3l: (TS28, RNA in situ) PMID:18069692
- Dux: (TS28, RNA in situ) PMID:17668377
- Dvl1: (TS28, RNA in situ) PMID:16487141
- Dvl2: (TS28, RNA in situ) PMID:16487141
- Dvl3: (TS28, RNA in situ) PMID:16487141
- Dyrk1a: (TS28, immunohistochemistry) PMID:9878567
- Efhc1: (TS28, immunohistochemistry) PMID:20015616
- Efhd2: (TS28, knock-in reporter) PMID:25133820
- Efna5 (ephrin A5): (TS26, immunohistochemistry) PMID:20738842
- Elfn1: (TS28, immunohistochemistry) PMID:25047565
- Elmo1: (TS28, RNA in situ) PMID:31521773
- Elmo2: (TS28, RNA in situ) PMID:31521773; (TS25, RNA in situ) PMID:31521773
- Elmo3: (TS28, RNA in situ) PMID:31521773
- Emg1: (TS28, immunohistochemistry) PMID:25708872
- Emx1: (TS28, RNA in situ) PMID:8743751; (TS28, immunohistochemistry) PMID:8843394
- Emx2: (TS26, immunohistochemistry) PMID:9831645; (TS26, RNA in situ) PMID:9012509; 2 more
- Enah: (TS28, knock-in reporter) PMID:10069337
- Eomes: (TS26, immunohistochemistry) PMID:24038449; (TS26, RNA in situ) PMID:10407135; 4 more
- Epha4: (TS28, immunohistochemistry) PMID:14516691; (TS27, immunohistochemistry) PMID:14516691; 1 more
- Epha5: (TS28, knock-in reporter) PMID:19326470; (TS28, RNA in situ) PMID:9221918
- Epha7: (TS28, RNA in situ) PMID:8541219; (TS27, RNA in situ) PMID:8541219; 1 more
- Ephb1: (TS26, RNA in situ) PMID:10729342
- Epop: (TS28, RNA in situ) PMID:23180766
- Esr2: (TS26, immunohistochemistry) PMID:17159139
- Esrrg: (TS28, knock-in reporter)
- Ezr: (TS26, RNA in situ) PMID:15465499; (TS28, RNA in situ) PMID:23229862; 1 more
- Fabp7: (TS28, immunohistochemistry) PMID:18366138; (TS28, immunohistochemistry) PMID:23180766; 2 more
- Fam124b: (TS28, RNA in situ) PMID:23285124; (TS28, immunohistochemistry) PMID:23285124
- Farp2: (TS28, RNA in situ) PMID:12935915
- Fbxo41: (TS28, knock-in reporter) PMID:26063905
- Fgf14: (TS28, RNA in situ) PMID:10644718
- Fjx1: (TS28, RNA in situ) PMID:10072791
- Fktn: (TS28, RNA in situ) PMID:12408965; (TS28, immunohistochemistry) PMID:15351499
- Fosl2: (TS28, RNA in situ) PMID:7700631
- Foxg1: (TS26, RNA in situ) PMID:7959731
- Foxo1: (TS26, knock-in reporter) PMID:21397048
- Foxo3: (TS28, RNA in situ) PMID:16326148; (TS26, RNA in situ) PMID:16326148
- Foxo6: (TS28, RNA in situ) PMID:16326148; (TS28, RNA in situ) PMID:12857750; 1 more
- Frs2: (TS26, RNA in situ) PMID:15094036; (TS28, RNA in situ) PMID:19187780
- Frs3: (TS26, RNA in situ) PMID:15094036
- Fzd3: (TS28, RNA in situ) PMID:16487141
- Fzd9: (TS28, immunohistochemistry) PMID:15939089; (TS27, immunohistochemistry) PMID:15939089
- Gabra4: (TS28, knock-in reporter)
- Gad1: (TS28, RNA in situ) PMID:25322942; (TS28, RNA in situ) PMID:23180766; 5 more
- Gad2: (TS28, RNA in situ) PMID:33408624
- Gadd45b: (TS28, RNA in situ) PMID:25450958
- Gadd45g: (TS27, RNA in situ) PMID:25450958; (TS28, RNA in situ) PMID:25450958
- Galnt17: (TS28, RNA in situ) PMID:7808217
- Gas1: (TS27, RNA in situ) PMID:11231094
- Gdi1: (TS28, RNA in situ) PMID:7543319
- Gfap: (TS27, immunohistochemistry) PMID:15939089; (TS27, immunohistochemistry) PMID:15525772; 23 more
- Gfra4: (TS28, RNA in situ) PMID:10958791
- Gli1: (TS28, RNA in situ) PMID:11748155; (TS27, RNA in situ) PMID:11748155
- Gnao1: (TS28, immunohistochemistry) PMID:33107105; (TS28, immunohistochemistry) PMID:18729205
- Gpr142: (TS28, RNA in situ) PMID:16378626
- Gpr19: (TS28, knock-in reporter)
- Gpr3: (TS28, knock-in reporter)
- Gpr85 (G protein-coupled receptor 85): (TS28, RNA in situ) PMID:15018813
- Gprin1: (TS28, RNA in situ) PMID:18729205; (TS28, immunohistochemistry) PMID:18729205
- Grik3: (TS26, RNA in situ) PMID:10729342
- Grik4: (TS25, RNA in situ) PMID:23863479
- Grik5: (TS28, knock-in reporter)
- Grn: (TS28, knock-in reporter) PMID:20737593; (TS28, immunohistochemistry) PMID:20737593
- H13: (TS28, RNA in situ) PMID:12972007
- H2-M3: (TS28, RNA in situ) PMID:26040564; (TS27, RNA in situ) PMID:26040564
- H2-Q1: (TS28, RNA in situ) PMID:26040564
- H2-T22: (TS28, RNA in situ) PMID:26040564
- Hap1: (TS28, RNA in situ) PMID:10713390
- Hcn2: (TS28, immunohistochemistry) PMID:25761792
- Hdac1: (TS28, immunohistochemistry) PMID:18651664
- Hdac2: (TS28, immunohistochemistry) PMID:18651664
- Hephl1: (TS28, immunohistochemistry) PMID:20685892
- Hes5 (hes family bHLH transcription factor 5): (TS26, RNA in situ) PMID:15084498
- Hes6: (TS28, RNA in situ) PMID:19968968
- Hip1r: (TS25, RNA in situ) PMID:24712472; (TS28, RNA in situ) PMID:24712472
- Hira: (TS28, immunohistochemistry) PMID:14614146
- Hivep2: (TS28, RNA in situ) PMID:14624490
- Homer1: (TS28, RNA in situ) PMID:32070057
- Homer2: (TS28, RNA in situ) PMID:32070057
- Homer3: (TS28, RNA in situ) PMID:32070057
- Hopx: (TS28, RNA in situ) PMID:15967424; (TS26, RNA in situ) PMID:15967424
- Hspa5 (heat shock protein family A (Hsp70) member 5): (TS28, immunohistochemistry) PMID:16282978
- Hspb8: (TS28, RNA in situ) PMID:22213583; (TS26, RNA in situ) PMID:22213583
- Htr1a: (TS27, RNA in situ) PMID:16824687
- Htr1b: (TS27, RNA in situ) PMID:16824687
- Htr1d: (TS27, RNA in situ) PMID:16824687
- Htr2a: (TS28, immunohistochemistry) PMID:33080227
- Htt (huntingtin): (TS28, RNA in situ) PMID:8528205
- Hyls1 (HYLS1, centriolar and ciliogenesis associated): (TS28, RNA in situ) PMID:15843405
- Id3: (TS26, RNA in situ) PMID:15084498
- Igfbpl1: (TS26, RNA in situ) PMID:17175204; (TS28, RNA in situ) PMID:17175204; 1 more
- Iglon5: (TS28, RNA in situ) PMID:34599206; (TS27, RNA in situ) PMID:34599206
- Igsf9: (TS28, RNA in situ) PMID:18268009
- Impact: (TS28, RNA in situ) PMID:9256468
- Inka2: (TS28, knock-in reporter) PMID:36301793; (TS28, RNA in situ) PMID:36301793
- Inpp5f: (TS28, RNA in situ) PMID:21424340
- Ippk: (TS28, knock-in reporter) PMID:15939868
- Ism1: (TS28, immunohistochemistry) PMID:24675886
- Jph3: (TS28, RNA in situ) PMID:14559359
- Kcnh7 (potassium voltage-gated channel, subfamily H (eag-related), member 7): (TS28, RNA in situ) PMID:14643686
- Kcnip1: (TS28, RNA in situ) PMID:16112838
- Kcnip4: (TS28, RNA in situ) PMID:16112838
- Kcnq2: (TS28, RNA in situ) PMID:9666519
- Kdm4b: (TS28, RNA in situ) PMID:27023172
- Kirrel3: (TS28, RNA in situ) PMID:15908127; (TS28, immunohistochemistry) PMID:16874800
- Kitl: (TS26, RNA in situ) PMID:15147765; (TS26, RNA in situ) PMID:10729342; 2 more
- Kmt5b: (TS27, RNA in situ) PMID:36897941
- Krit1: (TS28, RNA in situ) PMID:12204286
- L1cam: (TS28, RNA in situ) PMID:10103075
- Lamtor4: (TS26, immunohistochemistry) PMID:32553155
- Lepr: (TS25, RNA in situ) PMID:32173454
- Lgr6: (TS28, RNA in situ) PMID:37651925
- Lhx2: (TS28, RNA in situ) PMID:15226823
- Lhx6: (TS28, knock-in reporter) PMID:22710612
- Lhx9: (TS28, RNA in situ) PMID:9880598; (TS28, RNA in situ) PMID:10330499
- Lingo1: (TS27, immunohistochemistry) PMID:18186492; (TS28, immunohistochemistry) PMID:18186492
- Lmo1: (TS26, RNA in situ) PMID:1507224
- Lmo3: (TS26, RNA in situ) PMID:1507224
- Lmo4: (TS28, RNA in situ) PMID:10512198
- Lmx1a: (TS28, RNA in situ) PMID:12351192
- Lpar1 (lysophosphatidic acid receptor 1): (TS27, RNA in situ) PMID:30847983; (TS28, RNA in situ) PMID:30847983; 1 more
- Lpar2: (TS27, RNA in situ) PMID:30847983; (TS28, RNA in situ) PMID:30847983
- Lpar4 (lysophosphatidic acid receptor 4): (TS27, RNA in situ) PMID:30847983; (TS28, RNA in situ) PMID:30847983; 1 more
- Lpar6: (TS28, RNA in situ) PMID:30847983; (TS27, RNA in situ) PMID:30847983
- Lrfn2: (TS28, RNA in situ) PMID:16828986
- Lrfn5: (TS28, RNA in situ) PMID:16828986
- Lrrk2: (TS28, RNA in situ) PMID:23675505
- Lrrn1: (TS28, RNA in situ) PMID:15890332
- Lrrtm3: (TS26, RNA in situ) PMID:26776509; (TS28, RNA in situ) PMID:26776509; 1 more
- Lrrtm4: (TS26, RNA in situ) PMID:26776509; (TS28, RNA in situ) PMID:26776509
- Lsamp: (TS27, RNA in situ) PMID:34599206; (TS28, RNA in situ) PMID:9221918; 1 more
- Ly6h: (TS28, RNA in situ) PMID:16236524
- Lypd1 (Ly6/Plaur domain containing 1): (TS28, RNA in situ) PMID:16236524
- Macrod2: (TS28, immunohistochemistry) PMID:30227424
- Maged1: (TS28, RNA in situ) PMID:12204258
- Magi3: (TS28, immunohistochemistry) PMID:15652357
- Malat1: (TS28, RNA in situ) PMID:22718948
- Manf: (TS28, immunohistochemistry) PMID:18718866; (TS28, RNA in situ) PMID:18718866
- Map2: (TS27, immunohistochemistry) PMID:15939089; (TS28, immunohistochemistry) PMID:19646951; 1 more
- Map2k4: (TS28, RNA in situ) PMID:10095085
- Mapk10: (TS28, immunohistochemistry) PMID:8717339
- Mapk8ip3: (TS28, RNA in situ) PMID:11274738
- Matr3: (TS28, immunohistochemistry) PMID:30194346
- Mbd5: (TS28, knock-in reporter) PMID:25001218

Identifier: EMAPA:19037
Parent terms: part of hippocampal formation
Child terms with annotated genes: dentate gyrus hilus (68); dentate gyrus layer (271); dentate gyrus subgranular zone (380)
